Structure: sympathetic nervous system
Species: Danio rerio
Database: Alliance of Genome Resources curated wild-type expression
Description: Autonomic nervous system that originates beginning at the thoracic and lumbar areas of the spinal cord.  Sympathetic neurons are primarily adrenergic producing the neurotransmitter noradrenalin along with other neuropeptides.
Identifier: ZFA:0001576
Parent terms: is a autonomic nervous system
Child terms with annotated genes: sympathetic chain ganglion (5); superior cervical ganglion (9); sympathetic neuron (3)
Aspect: zebrafish anatomy

Genes expressed here (4):
- hand2 (heart and neural crest derivatives expressed 2): (Hatching:Long-pec, RNA in situ) PMID:19439494
- elavl3 (ELAV like RNA binding protein 3): (Larval:Day 5, immunohistochemistry) PMID:18417109
- dbh (dopamine beta-hydroxylase (dopamine beta-monooxygenase)): (Hatching:Long-pec, RNA in situ) PMID:10191060; (Larval:Day 4, RNA in situ) PMID:18586978; 1 more
- th (tyrosine hydroxylase): (Larval:Day 4, RNA in situ) PMID:25607881; (Larval:Day 4, RNA in situ) PMID:20493809; 2 more

Further genes annotated to more specific terms (8):
- stmn2b (stathmin 2b)
- phox2a (paired like homeobox 2A)
- gata2a (GATA binding protein 2a)
- tfap2a (transcription factor AP-2 alpha)
- calb2b (calbindin 2b)
- phox2bb (paired like homeobox 2Bb)
- cadm3 (cell adhesion molecule 3)
- ascl1a (achaete-scute family bHLH transcription factor 1a)
